Organism: Drosophila melanogaster
Source: Alliance of Genome Resources curated wild-type expression

Genes expressed here (9):
- Ack (Activated Cdc42 kinase): (embryonic stage 9, immunohistochemistry) PMID:11997505
- Apc2 (Adenomatous polyposis coli 2): (embryonic stage, immunohistochemistry) PMID:10491393
- Hel25E (Helicase at 25E): (gastrula stage, immunohistochemistry) PMID:9215899
- His3: (extended germ band stage, RNA in situ) PMID:11884612; (embryonic stage 9, RNA in situ) PMID:15355790; 2 more
- Orc1 (Origin recognition complex subunit 1): (extended germ band stage, immunohistochemistry) PMID:10228158; (embryonic stage 14, immunohistochemistry) PMID:10228158; 16 more
- Pc (Polycomb): (embryonic stage 7, immunohistochemistry) PMID:1353445; (embryonic stage 9, immunohistochemistry) PMID:1353445; 1 more
- ph-d (polyhomeotic distal): (embryonic stage 7, immunohistochemistry) PMID:1353445; (embryonic stage 9, immunohistochemistry) PMID:1353445; 1 more
- ph-p (polyhomeotic proximal): (embryonic stage 9, immunohistochemistry) PMID:1353445; (embryonic stage 8, immunohistochemistry) PMID:1353445; 1 more
- RecQ4 (RecQ4 helicase): (embryonic stage, in situ reporter) PMID:18755177

Further genes annotated to more specific terms (14):
stg, D, pnt, ind, Tom, NetB, SoxN, NetA, mod, pins, Meltrin, hkb, ey, rho

Structure: mitotic domain
A portion of developing embryonic tissue defined by the simultaneous mitotic division of all of its component cells.
Identifier: FBbt:00000059
Synonyms: replicative domain
Parent terms: is a developing embryonic structure; is a portion of tissue
Child terms with annotated genes: mitotic domain 1 (3); mitotic domain 2 (3); mitotic domain 4 (1); mitotic domain 5 (2); mitotic domain 6 (2); mitotic domain 9 (1); mitotic domain 10 (3); mitotic domain 13 (1); mitotic domain 14 (1); mitotic domain 15 (1); mitotic domain 22 (1); mitotic domain 23 (1); mitotic domain 25 (1); mitotic domain M (1); mitotic domain N (1); ventral neuroectoderm medial zone (4); ventral neuroectoderm lateral zone (5); ventral neuroectoderm intermediate zone (6); ventral neuroectoderm intermediate zone 1 (1)
